GO term: plasma lipoprotein particle clearance
Species: Xenopus tropicalis
Database: Gene Ontology annotations
Description: The process in which a lipoprotein particle is removed from the blood via receptor-mediated endocytosis and its constituent parts degraded.
Identifier: GO:0034381
Synonyms: lipoprotein particle clearance
Parent terms: is a multicellular organismal process; part of regulation of plasma lipoprotein particle levels
Child terms with annotated genes: low-density lipoprotein particle clearance (2); high-density lipoprotein particle clearance (1)
Aspect: biological process
Evidence codes: IBA biological aspect of ancestor

Genes annotated directly (2):
- msr1 (macrophage scavenger receptor 1): involved in, IBA
- scarb1 (scavenger receptor class B member 1): involved in, IBA

Further genes annotated to more specific terms (3):
apom, cd36, cd36l
